Skin-plasma Cell
Homo sapiens, Enrichr library Tabula Sapiens

Set type: marker genes of a cell type
Resource: https://tabula-sapiens-portal.ds.czbiohub.org/

Genes (100):
RPS3, RPLP2, RPS4X, RPS5, RPL29, MT-ND3, RPL34, H1-10, RPS29, RPL28, H2AZ1, MT-CO3, RPL18A, S100A6, RPL35, RPS2, RPL26, RPL14, MT-ATP6, RPL3, CYBA, AREG, JCHAIN, RPL9, RPL15,
RPL35A, C11orf96, RPL37A, RPS16, MT-CO1, RPS27A, TPT1, SSR4, RPS21, RPL39, NACA, RPL7A, LGALS1, RPS7, RPL5, PTMA, RPS15, RPL30, RPL8, HLA-B, SERF2, RPL18, RPS27, RPS3A, RPS8,
ZFP36L2, TMSB4X, RPL41, MT-ND2, EEF1A1, RPL10A, MT-CO2, RPS18, HSP90B1, HLA-C, RACK1, TSC22D3, FAU, RPS15A, RPLP0, TMSB10, RPS6, RPLP1, EIF1, B2M, VIM, MT-ND1, RPL32, HSPA5, HERPUD1,
RPL23A, RPS28, SRGN, FTH1, RPL6, RPS9, RPL12, MT-ND5, FTL, RPS14, RPL37, RPS25, GAPDH, RPL21, RPL19, RPL11, RPS19, MT-CYB, RPL36, RPS23, MT-ND4, MZB1, RPS24, RPS13, DDIT4
